Organism: Homo sapiens
Source: miEAA, NPInter mature

microRNAs (45):
hsa-miR-106a-3p, hsa-miR-106b-3p, hsa-miR-1228-3p, hsa-miR-1237-3p, hsa-miR-1293, hsa-miR-133a-3p, hsa-miR-133b, hsa-miR-155-3p, hsa-miR-17-3p, hsa-miR-20a-3p, hsa-miR-20b-3p, hsa-miR-218-1-3p, hsa-miR-302a-3p, hsa-miR-302b-3p, hsa-miR-302c-3p, hsa-miR-302d-3p, hsa-miR-302e, hsa-miR-30c-1-3p, hsa-miR-30c-2-3p, hsa-miR-3184-5p, hsa-miR-3192-5p, hsa-miR-372-3p, hsa-miR-373-3p, hsa-miR-412-3p, hsa-miR-423-3p,
hsa-miR-4276, hsa-miR-4314, hsa-miR-490-3p, hsa-miR-516b-3p, hsa-miR-519d-3p, hsa-miR-520a-3p, hsa-miR-520b-3p, hsa-miR-520c-3p, hsa-miR-520d-3p, hsa-miR-520e-3p, hsa-miR-520f-3p, hsa-miR-520g-3p, hsa-miR-520h, hsa-miR-526b-3p, hsa-miR-541-3p, hsa-miR-544b, hsa-miR-548d-3p, hsa-miR-619-3p, hsa-miR-767-3p, hsa-miR-93-3p

microRNA set: WIPF2
